Gene list: MDAMB157_BREAST
Species: Homo sapiens
Database: Harmonizome dataset CCLE Cell Line Proteomics
Description: Breast Invasive Ductal Carcinoma cell line (Cancer Cell Line Encyclopedia)
Link: https://depmap.org/portal/cell_line/MDAMB157_BREAST
Set type: cell line
Association: gene-cell line associations by differential expression of genes across cell lines
Measurement: protein expression by mass spectrometry

Genes (345):
STX2 PYCARD MTARC2 IBTK ZC3H8 MIB2 CTSL CHML EPG5 GSTCD ESF1 SEPTIN9 SF3B4 CCDC134 RTN4IP1 ZBED4 CLK1 MMP15 MRPL19 SURF2 POLR2M GET1 CA9 POLR3E TSPAN9
STAU2 SH3BGRL GATAD1 RBM42 NDUFB7 IGF1R TOMM7 ZRANB2 AP5S1 MYC MAP4 RPL37A LRCH1 GPCPD1 PSME1 SLC29A1 ZNF800 THY1 CSNK1G1 NIPSNAP3B TIGAR ACO2 SNCG NDE1 FBN2
NDUFAB1 TMEM147 NBEA TLE4 NUP133 RNASEL PNKD COMMD10 LYPLA1 TTC33 EIF3L AP4E1 ENG SLC26A6 TACO1 MVD EIF2AK2 CYB5A AMIGO2 CCDC117 CEP192 CEP250 ACBD5 HPS6 FAHD2B
ROBO1 RRP7A HEATR6 NEK4 GJA1 COA1 CLDN7 UNG MIMS2 SLFN11 TUBB1 PHF12 DCP1A NNT NUBP2 LUC7L3 MACROD1 SERBP1 EEF1D SLC11A2 UBXN4 GPA33 TMPRSS4 NDEL1 RFX5
RPS20 ANXA4 NFIC MRPS16 MB YWHAG POMT1 IQCB1 POLR1D CTSV PLBD2 LAMTOR2 NHEJ1 HLA-A CBX1 NPC1L1 RBM33 ISG20L2 TOP1 CCDC90B ALG13 HADHA MRPS26 SLC2A6 STK26
LRRC8A NCEH1 CD58 LPCAT1 UBE2H HNRNPC ERICH5 AGGF1 LRATD2 CYRIB MPV17 GYG1 RASAL1 NME6 PARS2 KIF7 KIF2A PRKAB1 PKMYT1 LSM8 CC2D1B NOP2 FGD4 TMEM51 SF3B6
ZC3H7B ANAPC5 PRDX1 PARP1 ILRUN SEPHS2 LARP4B COX11 POLG2 IFT38 DHX16 MTMR2 MTPN FHL2 NAP1L4 ITGB8 MIEF1 NDUFC2 FIBP TCOF1 ZNF24 GSS TUBB2A CTAGE1 PPM1G
NOPCHAP1 ZNF706 SAP30BP ACOT8 RBBP4 EEF1A1P5 SLC52A2 CSNK1D ARID4B BLM RPL4 MLKL ZCCHC9 COA7 H2AC21 ITPK1 EPHA4 SEPTIN2 SDCBP RSRC2 TNFRSF12A PAXIP1 PM20D2 ANLN CBX6
TPP2 SERPINB8 LPP CWC15 CCDC51 ACTB AFG2B ABHD11 LRCH4 CTPS1 C1orf198 NEIL2 HNRNPR DUSP12 PRKACB MED6 ACADM UBASH3B VAPA SMARCAL1 TPI1 MTCH2 ATF7IP HUWE1 PLAU
KANK2 SMDT1 HLA-DRB1 MTARC1 DAG1 ARHGAP23 B4GALT4 CHAF1A UBL4A COXFA4L3 XPR1 FTSJ3 CYCS PDCL MVK ALDH1A2 CNKSR2 D2HGDH TSLIG3B NUCLEOLIN TERF2IP TOP3B ELOF1 BBX REL
ERAL1 HLA-C ATXN2L LIN37 PDCD4 CLASP2 FLYWCH1 CLCN5 B4GALT1 MTDH MBD6 AGA RBPJ CHP1 CEP43 EIF4E2 LIN9 PCBP2 ENO3 NDST1 C9orf78 NPAT PXK WDR83 LSM6
DDOST CDC73 PLD2 TMEM238 PALM3 FAM133A ATG14 CTDSPL2 MAP4K4 PPP3CC CHTF18 SUCO CDK9 RRP8 LSM1 BRMS1 ATP5PF LRPPRC RPL27 EHBP1 VPS37A HSP90AB1 EPS15L1 ARID2 MCOLN1
GPR107 DHX32 APOH KCTD10 AZF1 SHMT2 KAT7 AFAP1 RAB10 MCCC1 SERPINF2 SIRPA PPIF PIBF1 HK1 PRDM2 CCT8 HSCB HNMT RWDD1 RNF113A C3 TMPPE SORD CIAO3
ZC3HAV1 GRWD1 CDC42EP3 MRPL17 ANKRD11 GAS2L1 ITFG2 FBXO45 CA2 CAPN2 DCAF6 IRAK1 RPS27A CLIP1 DPM3 CRNKL1 DHX35 CAMKMT CEP55 RBX1
